Organism: Homo sapiens
Source: Enrichr library ARCHS4 TFs Coexp
Set type: genes whose expression correlates most with the named gene across public RNA-seq samples
Resource: http://amp.pharm.mssm.edu/archs4

Genes (299):
ABCB9, AC006509.7, AC008686.1, AC073065.3, AC083899.1, AC092933.4, AC110926.4, AC111200.2, AC156455.2, ADAMTS4, ADAMTSL3, AFMID, AGO3, AL354828.2, ALG14, AP006285.1, AP006285.2, AP4S1, ARHGEF26, ASB3, ATAD3C, ATP1A4, C2CD3, C2orf81, C2orf92,
C4orf36, C5AR2, C9orf85, CA5A, CACNA1A, CACNA1D, CASP16P, CCDC122, CCNB3P1, CD47, CEACAM22P, CELF5, CEP41, CEP43, CFAP74, CFAP97D1, CHRNA7, CHRNB4, CHST12, CHST5, CICP27, CMB9-22P13.1, CNNM2, CNR2, CRX,
CTC-281F24.3, CTD-2521M24.4, DDX25, DISP2, DMAC2L, DNASE1, DOCK7, DRAXIN, EFCAB11, ERCC4, F2RL3, FAAP24, FAM133B, FAM184B, FAM221A, FAM228B, FBXL18, FBXL20, FBXO48, FOXP1, GDPGP1, GEMIN6, GJD2, GMFB, GNRHR2,
GPAA1P2, GPLD1, GPR137C, GTF2H5, GTF2IRD2, GYG2P1, HAP1, HCAR1, HEPACAM, HERC2P5, HERC2P8, HINFP, HMGB1P39, HNRNPA1P40, HNRNPA1P54, HYPK, IBA57, IDO2, IFT22, IGHVII-30-43, IZUMO2, KB-1980E6.2, KCNG4, KCNJ3, KCTD19,
KIF6, KIN, KIR3DX1, LCMT2, LCTL, LETM2, LINC02210, LIPH, LRAT, LRRC36, LRRC57, LRRC69, LRTM1, LYPD5, LYRM4, MAB21L3, MAFF, MAP6, MARVELD2, MARVELD3, MAS1, MCF2L2, MDS2, ME2, METTL21A,
METTL2B, MGAT4C, MGC2752, MIX23, MOGAT3, MORN3, MPLKIP, MPV17L, MRPS17P1, MTCO1P25, MTHFD2P1, MTND4P30, MTO1, MYLK3, MYO15A, MYO3B, NDUFV3, NEDD4L, NEK8, NEUROD2, NIFKP4, NKAP, NPFFR1, NPM1P40, NSUN5P2,
NUGGC, ODF2L, OLA1P3, OR7D2, OR7E94P, P2RX5-TAX1BP3, PAAF1, PCDHA4, PCDHB1, PCDHGA6, PDCD6IPP2, PDE11A, PDE4C, PDZD7, PGBD4, PGM5P2, PKD1L2, PLA2G4C, PLEKHD1, PPARA, PPIAL4G, PPIL6, PPP5D1P, PRRG3, PRSS27,
PSG2, RAB12, RAD51D, RAD54L2, RIC3, RIC8B, RILPL1, RIPPLY3, RNF122, RNFT2, RP1-34L19.1, RP11-111M22.2, RP11-15G8.1, RP11-229P13.2, RP11-24B13.2, RP11-307A17.2, RP11-325O24.5, RP11-339B9.1, RP11-354K4.1, RP11-402L1.12, RP11-44M6.3, RP11-473P24.2, RP11-484L7.1, RP11-583F2.1, RP11-586D19.1,
RP11-617J18.1, RP11-93O17.2, RP3-499B10.3, RP4-569D19.5, RP5-1000K24.2, RPAIN, RPL37P6, RPS15AP38, RPS6KA5, RPS6KA6, RPS7P3, RPSAP48, RSKR, RUFY2, SCAND2P, SCLY, SDCCAG8, SERF1A, SERF1B, SHOX, SINHCAFP3, SIX3, SLC25A16, SLC25A45, SLC2A4,
SLC35E3, SLC60A2P1, SLC9A4, SLITRK4, SLITRK5, SNRNP35, SPATA17, SPATA4, SPINK9, SPIRE2, SRGAP1, SSTR2, STAG2, STPG1, SUZ12P1, TCEANC2, TLCD2, TMEM105, TMEM192, TMEM213, TMEM266, TMEM68, TMPRSS11BNL, TOGARAM2, TPH1,
TRIM41, TRIM72, TRIM73, TSLIG1, TSLIG3C, TTC28, TTC7B, USHBP1, USP8, WFDC1, WIPF3, WTIP, XKR9, XPNPEP3, YIPF4, YWHAQP5, ZBTB25, ZBTB8A, ZBTB8B, ZNF26, ZNF273, ZNF283, ZNF320, ZNF333, ZNF347,
ZNF382, ZNF383, ZNF397, ZNF419, ZNF431, ZNF445, ZNF506, ZNF527, ZNF556, ZNF562, ZNF665, ZNF674, ZNF688, ZNF70, ZNF713, ZNF716, ZNF774, ZNF785, ZNF793, ZNF8, ZNF829, ZNF891, ZNF99, ZNHIT3

Gene list: ZC3H8 human tf ARCHS4 coexpression
